Organism: Homo sapiens
Source: Probes & Drugs

Targets (8):
- CA9 (carbonic anhydrase 9): biochemical pActivity 5.31
- CA2 (carbonic anhydrase 2): biochemical pActivity 5.33
- CA1 (carbonic anhydrase 1): biochemical pActivity 5.31
- CA7 (carbonic anhydrase 7): biochemical pActivity 5.23
- CA14 (carbonic anhydrase 14): biochemical pActivity 5.14
- CA12 (carbonic anhydrase 12): biochemical pActivity 5.11
- ALDH1A1 (aldehyde dehydrogenase 1 family member A1): biochemical pActivity 4.45
- TGR: biochemical pActivity 5.15

Compound: PD243514
